# FOS (Fos proto-oncogene, AP-1 transcription factor subunit)

Organism: Homo sapiens
Source: ChEA3, GTEx co-expression library
Content: the 300 genes whose expression follows the factor's most closely across GTEx samples

Co-expressed genes (300):
EGR1 FOSB IER2 DUSP1 JUNB JUN ATF3 ZFP36 JUND PPP1R15A MYC KLF4 KLF6 NFKBIZ CSRNP1 BTG2 SOCS3 SIK1 EGR3 SNORA48 WEE1 MCL1 NR4A1 ZFP36L1 H3-3B
MIDEAS CCNL1 TIPARP PPP1R15B HES1 CCN1 PLK3 KLF11 RNU4ATAC NAB1 LMNA H1-10 KLF2 MEGF6 MAP3K8 ITPRIP ETV3 GAL3ST4 RHOB SNORA27 IRF2BP2 SNORA63B KRT77 TNFRSF19 PIGA
GADD45B MIR27A ADRB2 EGR2 GATA3 POU2F3 TOB1 AEBP2 SRSF3 CCL27 KRT1 RASGEF1B CDX4 WNT16 WNT3 LINC00640 THBD SNORA81 DEGS1 CDKN1A KRT14 ID4 ZFP36L2 OVCH2 BHLHE40
LIPK BMP2 PER1 LINC01550 OR5P3 EDDM13 KLF3 DUSP6 CNOT2 PNRC1 PTPN13 SNORD10 RNF39 PIM1 AADACL2 GPNMB APCDD1 TANC1 KLF8 GJB4 KRT10 MIDN SACK1B KLF10 NR1D1
LINC01805 WNT4 LINC01254 KLC3 SNORD21 ETS2 ARHGEF9-IT1 BTG1 SMAD5-AS1 JAG1 MAFF NIPAL4 KCNK7 CLEC2A PLA2G4F TUFT1 OTULIN LRIG3 SLC10A6 TFAP2A KRT42P LGALSL LRP4-AS1 ACVR2A DCUN1D3
BICD2 MIR616 MIR567 DDX47 TLCD3A SERTAD3 HS3ST6 ATXN3 CDHR1 RNF34 TUSC2 FOSL2 CD1A NDEL1 KMT2E DAAM1 CD207 MFSD2A DENND4C PFDN6 ARL5B TFAP2C NF2 PARD6G CLDN1
TMEM45A ADGRF2P WFDC5 SNORA4 ARHGEF19 ZC3H12A FCER1A NFIL3 SDR42E1 LDB1 DSC3 LGALS7 DSC1 TP63 CAPN10-DT MAF ZBTB21 NPAS4 KAT6A SNX21 EEF2K ATP7A SNHG20 RGS16 ATAD2B
DLX5 SGMS1 ATF7 TMEM43 CAPNS2 PPP1R13L IRF6 PEX11B EIF4A3 SPTSSB PERP TRA2B RNU5D-1 ADAMTS1 NRARP PLXDC2 CENPP FOXN1 AVPI1 TNFAIP3 SERTAD1 MPI BOC BPIFC DCT
MAP3K1 METRNL ADGRF4 LONRF1 VAV3 ZNF750 MAGI1-IT1 EFNB1 HLA-DQB2 IL20RA EXPH5 SERPINB7 MMP19 CARD18 FOXRED1 NECTIN4 CMC2 RNH1 LIG4 ATP6V1C2 TBC1D10A SERTAD2 MRPL28 NOTCH1 ADNP2
EGFR GFER POU3F1 ATP1A1-AS1 KREMEN2 SGTA SCAF8 RND3 ANKRD35 TINCR KDM5A LY6G6C EFNA5 DMKN ATP10D THEM5 CRIP1 NFE2L2 DLX3 MYADM MAPKAP1 ELP6 MRPL50 ZNF273 PINK1
ACAD9 ARID1B HECA SDR9C7 SLC10A3 COL17A1 TMEM161B-DT LYPD6B SNRNP25 OLFML1 GJB3 EFS MRPS17 KLRF2 SLC39A2 KRTDAP KRT80 IL20RB LINC02247 OR5P2 HBEGF TGM5 SNORD83B NABP2 NAP1L4
TET2 LIPM DSG1 FZD6 AGPAT3 SNORA70 NACC1 AP5S1 RNF217 MORC3 TGIF1 BCDIN3D-AS1 RDH12 NKPD1 PTPN21 GHITM RHBDD3 PNPLA1 MYLIP MAP10 IGFL2 RAB14 VANGL2 MRPL35 DNAJC28
